# Chd3 (chromodomain helicase DNA binding protein 3)

Organism: Mus musculus
Source: TransmiR v3, ChIP-seq

Level 1: binding at a predicted promoter (35):
- mmu-mir-101c
- mmu-mir-1193
- mmu-mir-1197
- mmu-mir-12187
- mmu-mir-139
- mmu-mir-187
- mmu-mir-191
- mmu-mir-216b
- mmu-mir-21a
- mmu-mir-21b
- mmu-mir-299b
- mmu-mir-30c-1
- mmu-mir-30e
- mmu-mir-3104
- mmu-mir-323
- mmu-mir-329
- mmu-mir-380
- mmu-mir-425
- mmu-mir-494
- mmu-mir-5133
- mmu-mir-5136
- mmu-mir-543
- mmu-mir-551b
- mmu-mir-6370
- mmu-mir-666
- mmu-mir-679
- mmu-mir-688
- mmu-mir-7000
- mmu-mir-7012
- mmu-mir-7036a
- mmu-mir-7065
- mmu-mir-7225
- mmu-mir-7237
- mmu-mir-758
- mmu-mir-7685

Level 2: binding at a promoter supported by high-throughput data (27):
- mmu-mir-1930
- mmu-mir-3473g
- mmu-mir-5122
- mmu-mir-5624
- mmu-mir-6359
- mmu-mir-6516
- mmu-mir-671
- mmu-mir-6897
- mmu-mir-6899
- mmu-mir-6905
- mmu-mir-6928
- mmu-mir-6942
- mmu-mir-6947
- mmu-mir-6955
- mmu-mir-6958
- mmu-mir-6967-1
- mmu-mir-697
- mmu-mir-6984
- mmu-mir-7002
- mmu-mir-7027
- mmu-mir-7028
- mmu-mir-7029
- mmu-mir-7037
- mmu-mir-7079
- mmu-mir-7663
- mmu-mir-8101
- mmu-mir-8103
